# clathrin coat assembly

Organism: Saccharomyces cerevisiae S288C
Source: Gene Ontology annotations
Aspect: biological process
Evidence codes: IBA biological aspect of ancestor; IEA electronic annotation; NAS non-traceable author statement

The process that results in the assembly of clathrin triskelia into the ordered structure known as a clathrin cage.

Genes annotated directly (5):
- CHC1 (clathrin heavy chain): involved in, NAS PMID:9171338
- CLC1 (clathrin light chain CLC1): involved in, NAS PMID:9171338
- SLA2 (Sla2p): involved in, IBA
- YAP1801 (Yap1801p): involved in, IEA
- YAP1802 (Yap1802p): involved in, IEA

Complexes and other annotated entities (1):
- Clathrin complex: involved in, NAS PMID:9171338

Identifier: GO:0048268
Synonyms: clathrin cage assembly
Parent terms: is a protein-containing complex assembly
